Organism: Rattus norvegicus
Source: Rat Genome Database disease ontology annotations
Evidence codes: ISO sequence orthology

Genes annotated directly (1):
- Pts (6-pyruvoyl-tetrahydropterin synthase): ISO from ClinVar PMID:10220141

Disease: Hyperphenylalaninemia, BH4-Deficient, due to Partial PTS Deficiency
Identifier: DOID:9008812
Synonyms: Hyperphenylalaninemia, bh4-deficient, a, due to partial pts deficiency
Parent terms: is a phenylketonuria
